GO0046873 metal ion transmembrane transporter activity
Homo sapiens, miEAA, miRWalk GO mature

microRNAs (20):
- hsa-miR-1-3p
- hsa-miR-103a-3p
- hsa-miR-1229-3p
- hsa-miR-124-3p
- hsa-miR-1260b
- hsa-miR-128-3p
- hsa-miR-140-3p
- hsa-miR-148b-3p
- hsa-miR-155-5p
- hsa-miR-16-5p
- hsa-miR-186-5p
- hsa-miR-192-5p
- hsa-miR-215-5p
- hsa-miR-30c-1-3p
- hsa-miR-324-5p
- hsa-miR-331-3p
- hsa-miR-335-5p
- hsa-miR-340-5p
- hsa-miR-375-3p
- hsa-miR-7-5p
